Organism: Caenorhabditis elegans
Source: Alliance of Genome Resources disease annotations
Evidence codes: IEA electronic annotation

Associated genes (1):
- fkh-2 (Forkhead box protein fkh-2): implicated via orthology, IEA based on Foxg1 (Mmu)

Disease: Rett syndrome
A pervasive developmental disease that is characterized by normal early growth and development followed by a slowing of development, loss of purposeful use of the hands, distinctive hand movements, slowed brain and head growth, problems with walking, seizures, and intellectual disability.
Identifier: DOID:1206
Synonyms: autism, dementia, ataxia, and loss of purposeful hand use; autism, dementia, ataxia, loss of purposeful hand use syndrome; cerebroatrophic hyperammonemia; cerebroatrophic hyperammonemias; Rett's disorder; Rett's syndrome
Parent terms: is a pervasive developmental disorder; is a syndrome; is a X-Linked Intellectual Developmental Disorders
Child terms with annotated genes: congenital variant of Rett syndrome (1)
